Organism: Sus scrofa
Source: Gene Ontology annotations
Aspect: biological process
Evidence codes: IEA electronic annotation

Genes annotated directly (1):
- PDPR (pyruvate dehydrogenase phosphatase regulatory subunit): involved in, IEA

GO term: positive regulation of pyruvate decarboxylation to acetyl-CoA
Any process that activates or increases the frequency, rate or extent of the chemical reactions and pathways resulting in the formation of acetyl-CoA from pyruvate. In most organisms, this pathway links glycolysis to the TCA cycle, by a series of three reactions carried out by a multisubunit complex called the 'pyruvate dehydrogenase complex', even though pyruvate dehydrogenase activity describes only one of those reactions.
Identifier: GO:0140176
Parent terms: is a regulation of pyruvate decarboxylation to acetyl-CoA; is a positive regulation of acetyl-CoA biosynthesis
Regulates: positively regulates pyruvate decarboxylation to acetyl-CoA
